BUSULFAN
Homo sapiens, Enrichr library DGIdb Drug Targets 2024

Set type: protein targets of a drug or compound
Resource: https://dgidb.org/

Genes (17):
- CYP3A4 (cytochrome P450 family 3 subfamily A member 4)
- ITGAL (integrin subunit alpha L)
- BCR (BCR activator of RhoGEF and GTPase)
- ADK (adenosine kinase)
- MTHFR (methylenetetrahydrofolate reductase)
- GSTP1 (glutathione S-transferase pi 1)
- CYP2B6 (cytochrome P450 family 2 subfamily B member 6)
- G6PD (glucose-6-phosphate dehydrogenase)
- CYP2C9 (cytochrome P450 family 2 subfamily C member 9)
- GALC (galactosylceramidase)
- ABCC3 (ATP binding cassette subfamily C member 3)
- THPO (thrombopoietin)
- GSTA1 (glutathione S-transferase alpha 1)
- CYP1A2 (cytochrome P450 family 1 subfamily A member 2)
- GSTM1 (glutathione S-transferase mu 1)
- CYP2D6 (cytochrome P450 family 2 subfamily D member 6 (gene/pseudogene))
- ABL1 (ABL proto-oncogene 1, non-receptor tyrosine kinase)
